Organism: Xenopus tropicalis
Source: Gene Ontology annotations
Aspect: biological process
Evidence codes: IBA biological aspect of ancestor; ISS sequence or structural similarity

Genes annotated directly (3):
- gpm6b (glycoprotein M6B): involved in, IBA
- plp1 (proteolipid protein 1): involved in, IBA
- sox10 (SRY-box 10): acts upstream of or within, ISS

Further genes annotated to more specific terms (2):
- myrf (myelin regulatory factor)
- tenm4 (teneurin transmembrane protein 4)

GO term: central nervous system myelination
The process in which neuronal axons and dendrites become coated with a segmented lipid-rich sheath (myelin) to enable faster and more energetically efficient conduction of electrical impulses. The sheath is formed by the cell membranes of oligodendrocytes in the central nervous system. Adjacent myelin segments are separated by a non-myelinated stretch of axon called a node of Ranvier.
Identifier: GO:0022010
Synonyms: myelination in central nervous system
Parent terms: is a axon ensheathment in central nervous system; is a myelination; part of oligodendrocyte development
Child terms with annotated genes: central nervous system myelin maintenance (1); central nervous system myelin formation (1)
